dol-P-Man:Man(5)GlcNAc(2)-PP-Dol alpha-1,3-mannosyltransferase activity
Macaca mulatta, Gene Ontology annotations

Catalysis of the reaction: an alpha-D-Man-(1->2)-alpha-D-Man-(1->2)-alpha-D-Man-(1->3)-[alpha-D-Man-(1->6)]-beta-D-Man-(1->4)-beta-D-GlcNAc-(1->4)-alpha-D-GlcNAc-diphospho-di-trans,poly-cis-dolichol + a di-trans,poly-cis-dolichyl beta-D-mannosyl phosphate = an alpha-D-Man-(1->2)-alpha-D-Man-(1->2)-alpha-D-Man-(1->3)-[alpha-D-Man-(1->3)-alpha-D-Man-(1->6)]-beta-D-Man-(1->4)-beta-D-GlcNAc-(1->4)-alpha-D-GlcNAc-diphospho-di-trans,poly-cis-dolichol + a di-trans,poly-cis-dolichyl phosphate + H+.

Identifier: GO:0052925
Parent terms: is a alpha-1,3-mannosyltransferase activity; is a GlcNAc(2)-PP-Dol mannosyltransferase activity
Aspect: molecular function
Evidence codes: IBA biological aspect of ancestor; IEA electronic annotation

Genes annotated directly (1):
- ALG3 (ALG3 alpha-1,3- mannosyltransferase): enables, IBA; IEA
